Compound: PD132790
Species: Homo sapiens
Database: Probes & Drugs

Targets (8):
- TSHR (thyroid stimulating hormone receptor): biochemical pActivity 4.4
- RECQL (RecQ like helicase): biochemical pActivity 5.1
- MAPT (microtubule associated protein tau): biochemical pActivity 4.4
- CYP2C9 (cytochrome P450 family 2 subfamily C member 9): biochemical pActivity 4.8
- CYP2C19 (cytochrome P450 family 2 subfamily C member 19): biochemical pActivity 4.6
- ALOX15 (arachidonate 15-lipoxygenase): biochemical pActivity 4.9
- CASP1 (caspase 1): biochemical pActivity 4.4
- CYP1A2 (cytochrome P450 family 1 subfamily A member 2): biochemical pActivity 4.4
